Organism: Homo sapiens
Source: Harmonizome
Interactions between viral and human proteins manually curated from literature

P14739: UNG
  viral protein derived from Bacteriophage PBS2 (Virus MINT)
P89079: DLG1
  viral protein derived from Human adenovirus 9 (Virus MINT)
P12533: RB1
  viral protein derived from Murine adenovirus 1 (Virus MINT)
P05888: SOCS1, TUBA3D, UBC
  viral protein derived from Human immunodeficiency virus type 1 group M subtype B (isolate MN) (Virus MINT)
P24933: GZMH
  viral protein derived from Human adenovirus 5 (Virus MINT)
P03485: EZR, HSPA8
  viral protein derived from Influenza A virus (strain A/Puerto Rico/8/34 H1N1) (Virus MINT)
P04489: PML, RPA2
  viral protein derived from Human adenovirus 5 (Virus MINT)
P03076: PPP2CA
  viral protein derived from Murine polyomavirus (strain 3) (Virus MINT)
P10193: POLA1
  viral protein derived from Human herpesvirus 1 (strain 17) (Virus MINT)
P03215: HOMER3, NUCB1
  viral protein derived from Epstein-Barr virus (strain GD1) (Virus MINT)
P17387: HDAC1, HDAC2, RB1
  viral protein derived from Human papillomavirus type 31 (Virus MINT)
P03212: HOMER3
  viral protein derived from Epstein-Barr virus (strain B95-8) (Virus MINT)
P03259: CITED1, CREBBP, EP300, POU5F1, PSMC5, YY1
  viral protein derived from Human adenovirus 12 (Virus MINT)
P36799: DLG1, UBE3A
  viral protein derived from Human papillomavirus type 3 (Virus MINT)
P03074: CREBBP, EP300
  viral protein derived from Murine polyomavirus (strain 3) (Virus MINT)
P03301: CAV1, PVR
  viral protein derived from Poliovirus type 1 (strain Sabin) (Virus MINT)
P11298: BRD4
  viral protein derived from Bovine papillomavirus type 2 (Virus MINT)
P03203: ACTN1, ACTN4, PSMA3, SH3GLB1, ZYX
  viral protein derived from Epstein-Barr virus (strain B95-8) (Virus MINT)
P57083: TNFRSF14
  viral protein derived from Human herpesvirus 1 (strain Patton) (Virus MINT)
P04604: HCK, LYN, SRC
  viral protein derived from Human immunodeficiency virus type 1 (isolate ELI) (Virus MINT)
P06931: DLG1, FBLN1, MAGI1, PXN, RCN2, UBE3A
  viral protein derived from Bovine papillomavirus type 1 (Virus MINT)
P03189: PSMA3, SERTAD1
  viral protein derived from Epstein-Barr virus (strain GD1) (Virus MINT)
P12977: NR4A1, RPL4
  viral protein derived from Epstein-Barr virus (strain B95-8) (Virus MINT)
P15054: NCKIPSD, RAF1
  viral protein derived from Avian sarcoma virus (strain PR2257) (Virus MINT)
P68318: HNRNPA2B1, RBM3
  viral protein derived from Vaccinia virus (strain Copenhagen) (Virus MINT)
P03256: RB1
  viral protein derived from Human adenovirus 7 (Virus MINT)
P03407: FYN, HCK, LYN, SRC
  viral protein derived from Human immunodeficiency virus type 1 (isolate ARV2/SF2) (Virus MINT)
P59595: HNRNPA1, SUMO1
  viral protein derived from Human SARS coronavirus (Virus MINT)
P03114: TRIP13, UBE2I
  viral protein derived from Human papillomavirus type 16 (Virus MINT)
P06492: MED17, MED29, MED8
  viral protein derived from Human herpesvirus 1 (strain 17) (Virus MINT)

Collection: Virus MINT Protein-Viral Protein Interactions
